Gene set: abcd3
Organism: Homo sapiens
Source: Harmonizome dataset GeneRIF Biological Term Annotations
Set type: biological term
Association: gene-biological term associations from literature-supported statements describing functions of genes
Measurement: association by literature curation
ATP-binding cassette, sub-family D (ALD), member 3. The protein encoded by this gene is a member of the superfamily of ATP-binding cassette (ABC) transporters. ABC proteins transport various molecules across extra- and intra-cellular membranes. ABC genes are divided into seven distinct subfamilies (ABC1, MDR/TAP, MRP, ALD, OABP, GCN20, White). This protein is a member of the ALD subfamily, which is involved in peroxisomal import of fatty acids and/or fatty acyl-CoAs in the organelle. All known peroxisomal ABC transporters are half transporters which require a partner half transporter molecule to form a functional homodimeric or heterodimeric transporter. This peroxisomal membrane protein likely plays an important role in peroxisome biogenesis. Mutations have been associated with some forms of Zellweger syndrome, a heterogeneous group of peroxisome assembly disorders. Alternative splicing results in multiple transcript variants encoding distinct isoforms. [provided by RefSeq, Jul 2008] (NCBI Entrez Gene Database, 5825)

Genes (2):
- ABCD3 (ATP binding cassette subfamily D member 3)
- PEX19 (peroxisomal biogenesis factor 19)
